# Langerhans-cell histiocytosis

Organism: Homo sapiens
Source: Alliance of Genome Resources disease annotations
Evidence codes: IEA electronic annotation

A histiocytosis that is characterized by clonal proliferation of Langerhans cells.

Associated genes (1):
- BRAF (B-Raf proto-oncogene, serine/threonine kinase): implicated via orthology, IEA based on Braf (Mmu)

Identifier: DOID:2571
Synonyms: generalized histiocytosis; Hand Schueller Christian Disease; Hand Schueller Christian Syndrome; Hand Schüller Christian Disease; Hand Schüller Christian Syndrome; Hashimoto-Pritzger Disease
Parent terms: is a interstitial lung disease; is a histiocytosis
